microRNA set: mir-335
Species: Rattus norvegicus
Database: miEAA, miRBase Family precursor

microRNAs (1):
- rno-mir-335
